Organism: Rattus norvegicus
Source: Rat Genome Database disease ontology annotations
Evidence codes: ISO sequence orthology; ISS sequence or structural similarity

Genes annotated directly (14):
- Brinp3 (BMP/retinoic acid inducible neural specific 3): ISO PMID:20383335
- Ccl2 (C-C motif chemokine ligand 2): susceptibility, ISO PMID:21264360
- Ccr2 (C-C motif chemokine receptor 2): susceptibility, ISO PMID:21264360
- Col1a1 (collagen type I alpha 1 chain): ISO PMID:15081423
- Crp (C-reactive protein): ISO PMID:16013223
- Ctsc (cathepsin C): ISO from CTD; ISO from ClinVar PMID:10581027
- Gstm1 (glutathione S-transferase mu 1): ISO PMID:17524385
- Gstt1 (glutathione S-transferase theta 1): ISO PMID:17524385
- Il10 (interleukin 10): ISO PMID:28662328; ISO PMID:28868949
- Il1r2 (interleukin 1 receptor type 2): ISO PMID:18315432; ISO PMID:24818754
- Il2 (interleukin 2): ISO PMID:21730256
- Il6 (interleukin 6): ISO PMID:28662328
- Postn (periostin): ISS from MouseDO
- Ppia (peptidylprolyl isomerase A): ISO PMID:27176139

Disease: aggressive periodontitis
A periodontitis that is characterized by rapid attachment loss and bone destruction in the presence of little local factors such as dental plaque and dental calculus resulting in inflammation and a loss of periodontium.
Identifier: DOID:1474
Synonyms: circumpubertal periodontitis; early-onset periodontitis; JP; JPD; Juvenile Periodontitis; PPP
Parent terms: is a periodontitis
Child terms with annotated genes: aggressive periodontitis 1 (1)
